Organism: Danio rerio
Source: Gene Ontology annotations
Aspect: molecular function
Evidence codes: IBA biological aspect of ancestor; IEA electronic annotation

Genes annotated directly (1):
- trmt1 (tRNA methyltransferase 1): enables, IEA; IBA

GO term: tRNA (guanine(26)-N2)-dimethyltransferase activity
Catalysis of the reaction:guanosine(26) in tRNA + 2 S-adenosyl-L-methionine = 2 H+ + N(2)-dimethylguanosine(26) in tRNA + 2 S-adenosyl-L-homocysteine.
Identifier: GO:0160104
Synonyms: tRNA (guanine(26)-N(2))-dimethyltransferase activity; tRNA (guanosine(26)-N(2))-dimethyltransferase activity; tRNA (m(2)2G26)dimethyltransferase
Parent terms: is a N-methyltransferase activity; is a tRNA (guanine) methyltransferase activity
